PMC5364060-NIHMS808256-supplement-supp table1.xlsx-ES Pathway Up - Genes-TGF Beta Signaling
Homo sapiens, Enrichr library Rummagene signatures

Study: PMC5364060
Set type: gene sets mined from supplementary tables of open-access papers
Resource: https://rummagene.com/

Labelled up (27):
- BCAR3 (BCAR3 adaptor protein, NSP family member)
- BMPR2 (bone morphogenetic protein receptor type 2)
- CDH1 (cadherin 1)
- CDK9 (cyclin dependent kinase 9)
- CDKN1C (cyclin dependent kinase inhibitor 1C)
- ENG (endoglin)
- HDAC1 (histone deacetylase 1)
- HIPK2 (homeodomain interacting protein kinase 2)
- ID1 (inhibitor of DNA binding 1)
- ID2 (inhibitor of DNA binding 2)
- ID3 (inhibitor of DNA binding 3)
- IFNGR2 (interferon gamma receptor 2)
- JUNB (JunB proto-oncogene, AP-1 transcription factor subunit)
- MAP3K7 (mitogen-activated protein kinase kinase kinase 7)
- NCOR2 (nuclear receptor corepressor 2)
- PPP1CA (protein phosphatase 1 catalytic subunit alpha)
- SKI (SKI proto-oncogene)
- SKIL (SKI like proto-oncogene)
- SLC20A1 (solute carrier family 20 member 1)
- SMAD1 (SMAD family member 1)
- SMAD3 (SMAD family member 3)
- SMAD6 (SMAD family member 6)
- SMURF2 (SMAD specific E3 ubiquitin protein ligase 2)
- SPTBN1 (spectrin beta, non-erythrocytic 1)
- TJP1 (tight junction protein 1)
- TRIM33 (tripartite motif containing 33)
- UBE2D3 (ubiquitin conjugating enzyme E2 D3)
